# Glioblastoma_Morandi08_22genes

Organism: Homo sapiens
Source: GeneSigDB
Tissue: Glioblastoma 
Study organism: Human
Platform: Agilent_Human1A
Source paper: PMID 18694480, Table11

Table 1. List of Genes up-regulated following CPT treatment in both U87-MG and DBTRG-05 cells; first 13 genes of the list are DNA-Damage and/or stress-responsive genes and the last 9 are miscellaneous

Genes (13):
- PPIF (peptidylprolyl isomerase F)
- TRIB3 (tribbles pseudokinase 3)
- FDXR (ferredoxin reductase)
- EGR1 (early growth response 1)
- EGR3 (early growth response 3)
- GADD45A (growth arrest and DNA damage inducible alpha)
- KLF5 (KLF transcription factor 5)
- EDIL3 (EGF like and discoidin domains 3)
- CXCL8 (C-X-C motif chemokine ligand 8)
- DDIT3 (DNA damage inducible transcript 3)
- DUSP5 (dual specificity phosphatase 5)
- ATF3 (activating transcription factor 3)
- CDKN1A (cyclin dependent kinase inhibitor 1A)
